Organism: Caenorhabditis elegans
Source: Alliance of Genome Resources disease annotations
Evidence codes: IEA electronic annotation

Associated genes (2):
- cbp-1 (Protein cbp-1): implicated via orthology, IEA based on CREBBP (Hsa), Crebbp (Mmu), EP300 (Hsa), nej (Dme)
- nud-2 (Protein nud-2): implicated via orthology, IEA based on nudE (Dme)

Disease: Rubinstein-Taybi syndrome
A syndrome characterized by short stature, moderate to sever intellectual disability, distinctive facial features and broad thumbs and first toes.
Identifier: DOID:1933
Synonyms: broad thumb-hallux syndrome; broad thumbs and great toes, characteristic facies, and impaired intellectual development; broad thumbs and great toes, characteristic facies, and mental retardation; CREBBP-RELATED CONDITION; CREBBP-RELATED DISORDER; RSTS
Parent terms: is a autosomal dominant disease; is a chromosomal deletion syndrome; is a intellectual disability; is a dysostosis; is a Multiple Abnormalities; is a Craniofacial Abnormalities
